Organism: Homo sapiens
Source: Harmonizome dataset Pathway Commons Protein-Protein Interactions
Set type: interacting protein
Association: protein-protein associations from low-throughput or high-throughput protein-protein interaction data
Measurement: association by data aggregation

Genes (156):
DNAJB6, PPP1R13B, CHEK1, TP63, HIPK2, RANBP9, MAPK11, RPS27A, CDK4, MAGEA2, UBA52, ATR, CDC20, NFYC, KDM1A, PPP1R13L, EP300, HDAC2, SIRT7, MYL9, HMGB1, SIRT1, AHCY, SIRT4, BRD8,
TDG, CHEK2, PFDN5, DAB2IP, YAP1, BIN1, CHD3, MDM2, CUL1, DDX23, PRKAA1, ASF1A, DRC4, PRKAG1, TRIM32, PRKCB, CHUK, WT1, JPH1, WRN, RNF144B, RNF38, IGF2BP1, PRKACA, FBXO45,
HSPA9, AKAP1, KAT5, ATM, MYC, PAX6, CCNE1, CABLES1, PRKCD, MLH1, HIPK3, AMPH, RBX1, AGO2, CDT1, ITCH, BRCA1, CCNE2, SIRT5, BUB1B, SASS6, STAG1, WWOX, SMAD3, NPRL3,
PRKCA, UBE2I, N4BP2, PLK3, MAD2L1, TP53BP2, SIRT6, SIRT2, PPP2CB, DDB1, CCNT1, XPO1, PLK1, PML, ABL1, TNK2, CREBBP, SUMO1, CEBPZ, HTT, HECW2, LRPPRC, BIRC3, DAXX, TTK,
CCND1, UBC, PIAS1, TRAPPC11, CDK1, ASPM, MAPK8, TP53, PIN1, SOX2, PRKAB2, CFAP206, CCNB1, PRKAB1, SERPINF1, PPP2CA, HDAC1, SPSB1, RACK1, UBE4B, NEDD4, NFYB, RTCB, AURKA, DPH1,
N4BP1, CCNA2, MAPK12, TTLL5, TPM3, TP53BP1, CASP8AP2, PMS2, AGO1, NEDD8, PIWIL1, SIRT3, PRKAA2, CDK2, MDM4, RB1, DENND4A, KAT2B, CCNG1, MAPK14, IGBP1, RCHY1, TRMT11, AGBL2, MAPK13,
IKBKB, SMAD2, HRAS, MTHFSD, SMARCD2, ADH5

Gene list: TP73
tumor protein p73. This gene encodes a member of the p53 family of transcription factors involved in cellular responses to stress and development. It maps to a region on chromosome 1p36 that is frequently deleted in neuroblastoma and other tumors, and thought to contain multiple tumor suppressor genes. The demonstration that this gene is monoallelically expressed (likely from the maternal allele), supports the notion that it is a candidate gene for neuroblastoma. Many transcript variants resulting from alternative splicing and/or use of alternate promoters have been found for this gene, but the biological validity and the full-length nature of some variants have not been determined. [provided by RefSeq, Feb 2011] (NCBI Entrez Gene Database, 7161)
Link: http://www.ncbi.nlm.nih.gov/gene/7161
